PFOCR Pathway Figure Associations 2024
Organism: Homo sapiens
Source: Harmonizome
Sets of genes/proteins extracted from pathway figures in research publications using optical character recognition, updated for 2024

BNIP3, BNIP3L, GZMB, HSPA9, OMA1, VDAC1 (PMC11015223__F9; OMA1 competitively binds to HSPA9 to promote mitophagy and activate the cGAS–STING pathway to mediate GBM immune escape (Pathway Figure Optical Character Recognition, ))
ICAM1, JAK2, NLRP3, PON1, STAT3, VCAM1 (PMC10459190__F2; Molecular mechanisms involved in atherogenic effects of Cd exposure (Pathway Figure Optical Character Recognition, ))
BMP4, ERG, GATA2, RUNX1, SMAD1, SMAD6 (PMC1783401__F6; Integration of Runx1 and the BMP signaling pathway into the SCL transcriptional network (Pathway Figure Optical Character Recognition, ))
ACE2, GAS1, GSC2, SPI1 (PMC1489534__F3; Regulation of cell wall gene expression during the cell cycle (A) and in response to external stimuli (B) (Pathway Figure Optical Character Recognition, ))
IGF1, IGF1R, IGF2, IGF2R (PMC10967781__F1; Functional connections between the IR and IGF-R signaling axis (Pathway Figure Optical Character Recognition, ))
LATS1, LATS2, MST1, NF2 (PMC11053014__F1; Model of Hippo sinaling pathway in mammalian cells and the activity of Hippo sinaling pathway controls the dynamic localization of YAP/TAZ between nucleus and cytoplasm (Pathway Figure Optical Character Recognition, ))
CUL3, ENG, FYN, KEAP1, SIRT1 (PMC10520786__F2; Nrf2-mediated therapeutic effects of dietary flavones in different diseases (Pathway Figure Optical Character Recognition, ))
BDKRB2, C3, CD200R1 (PMC11033503__F1; C/EBPB regulates signaling pathways associated with brain inflammation in AD (Pathway Figure Optical Character Recognition, ))
CAT, MT-CO1, MT-CO2, MYD88, SYK (PMC2945562__F8; Summary of signaling pathways for cPLA2A activation and eicosanoid production stimulated by engagement of C (Pathway Figure Optical Character Recognition, ))
KEAP1, MYD88, PDK1, PTEN (PMC10944245__F10; Cytotoxic effect of flavonoids resulted from nuclear factor erythroid 2 (Nerf-2), Ak strain transforming (Akt), and nuclear factor kappa B (NFƙB) pathways (Pathway Figure Optical Character Recognition, ))
MDM2, MTOR, PPIB, PTEN (PMC10147314__F3; Several signaling pathways are closely related to NEDD8 (Pathway Figure Optical Character Recognition, ))
BCR, IFNG, LEPR, STAT3 (PMC11005058__F2; Adipocyte leptin promotes lymphocyte activation and TH17 differentiation (Pathway Figure Optical Character Recognition, ))
ADIPOR1, ADIPOR2, APPL1, IRS1, PDK1, PTEN (PMC10506040__F2; Schematic representation showing downstream signaling events in cross-talk between adiponectin signal transduction and insulin signaling pathway[67] (Pathway Figure Optical Character Recognition, ))
CTNNB1, GLI1, SALL4 (PMC11000312__F3; Mechanisms underlying SALL4 regulation and function in colorectal cancer (Pathway Figure Optical Character Recognition, ))
BAX, PC, TG (PMC10903931__F4; Apoptosis model induced by fatty acid metabolism (Pathway Figure Optical Character Recognition, ))
APP, BACE1, CDK5, MTOR (PMC10253673__F1; Potential mechanisms by which alcohol modulates Alzheimer’s disease (AD) pathology (Pathway Figure Optical Character Recognition, ))
GAL, GALE, GALT, KL (PMC2745765__F3; Linking the MGI and MouseCyc databases (Pathway Figure Optical Character Recognition, ))
BAX, BCL2, FADD, GSK3B (PMC2906469__F3; Progressive inactivation of GSK3B may promote increased anti-apoptosis and oral cancer (Pathway Figure Optical Character Recognition, ))
BID, DAXX, FADD, FAS, TNF, TRADD (PMC3082499__F2; Mediators of the extrinsic pathway of PCD by Fas and TNFR-1 signaling (Pathway Figure Optical Character Recognition, ))
COMT, HP, MYB (PMC10674663__F7; Comparative Analysis of Cd Uptake and Tolerance in Two Mangrove Species (Avicennia marina and Rhizophora stylosa) with Distinct Apoplast Barriers (Pathway Figure Optical Character Recognition, ))
SMAD2, SMAD3, SMAD4, SMAD6, SMAD7 (PMC1895802__F1; TGFB signaling pathway and mechanisms of inhibition during leukemogenesis (Pathway Figure Optical Character Recognition, ))
LRP5, LRP6, SMAD1 (PMC3100780__F3; Integration of BMP, FGF and Wnt signalling at the level of Smad1 during neural induction (Pathway Figure Optical Character Recognition, ))
RELA, RELB, TLR3 (PMC3048558__F7; Proposed mechanism of gene regulation in response to extracellular and intracellular dsRNA stimulation (Pathway Figure Optical Character Recognition, ))
AR, EGF, IGF1 (PMC1262773__F4; Endocrine regulation of the testis (Pathway Figure Optical Character Recognition, ))
BHMT, DHFR, GART, MTHFR (PMC3199279__F2; Metabolic interactions between folates and vitamins B12, B6, and B2 (Pathway Figure Optical Character Recognition, ))
FRS2, GAB1, GRB2, MTOR (PMC10815772__F1; FGF/FGFR and downstream signaling pathway (Pathway Figure Optical Character Recognition, ))
BCL2, RHEB, TSC1, TSC2 (PMC2702844__F2; Cell biology of autophagy in metazoans: a developing story (Pathway Figure Optical Character Recognition, ))
RHOA, SMAD2, SMAD3, SMAD4, ZEB1, ZEB2 (PMC2806300__F8; Reversal of EMT induced by TGFB1 (Pathway Figure Optical Character Recognition, ))
BAX, BID, XIAP (PMC3095455__F1; Schematic representation of the apoptosis signaling pathway that indicates existence of three distinct signaling modules in the apoptotic intrinsic pathway (Pathway Figure Optical Character Recognition, ))
DAP, DHFR, DHPS, FPGS (PMC1195384__F2; Folate pathway in Plasmodium falciparum and the proposed mode of action of the diaminopteridines, analogs of folate precursors (Pathway Figure Optical Character Recognition, ))
